Organism: Sus scrofa
Source: Gene Ontology annotations
Aspect: biological process
Evidence codes: IBA biological aspect of ancestor; IEA electronic annotation; ISS sequence or structural similarity

Genes annotated directly (3):
- ENG (endoglin): involved in, IBA; IEA
- GLMN (glomulin, FKBP associated protein): involved in, IBA; IEA
- WT1 (WT1 transcription factor): involved in, ISS

Genes annotated directly: involved in, IEA (13):
- RASIP1 (Ras interacting protein 1)
- RAMP2 (receptor activity modifying protein 2)
- ADM (adrenomedullin)
- CUL7 (cullin 7)
- ACKR3 (atypical chemokine receptor 3)
- CCM2 (CCM2 scaffold protein)
- NPR2 (natriuretic peptide receptor 2)
- PAXIP1 (PAX interacting protein 1)
- APLNR (apelin receptor)
- TGFB1 (transforming growth factor beta 1)
- CCM2L (CCM2 like scaffold protein)
- HAS2 (hyaluronan synthase 2)
- GDF2 (growth differentiation factor 2)

Genes annotated directly: involved in, IBA (7):
- CFC1 (cryptic, EGF-CFC family member 1)
- EGFL7 (EGF like domain multiple 7)
- EGFL8 (EGF like domain multiple 8)
- I3LUB6
- NRP1 (neuropilin 1)
- SOX17 (SRY-box transcription factor 17)
- SOX18 (SRY-box transcription factor 18)

Further genes annotated to more specific terms (3):
- NOTCH1 (notch receptor 1)
- PDGFRB (platelet derived growth factor receptor beta)
- SPRED1 (sprouty related EVH1 domain containing 1)

GO term: vasculogenesis
The differentiation of endothelial cells from progenitor cells during blood vessel development, and the de novo formation of blood vessels and tubes.
Identifier: GO:0001570
Synonyms: vascular morphogenesis
Parent terms: is a cell differentiation; part of blood vessel morphogenesis
Child terms with annotated genes: central nervous system vasculogenesis (1); cell migration involved in vasculogenesis (1); vasculogenesis involved in coronary vascular morphogenesis (2)
